Organism: Mus musculus
Source: Enrichr library MGI Mammalian Phenotype Level 4 2024
Set type: genes associated with a phenotype
Resource: http://www.informatics.jax.org/

Genes (9):
- Nrp1 (neuropilin 1)
- Plxnd1 (plexin D1)
- Ece1 (endothelin converting enzyme 1)
- Mrtfb (myocardin related transcription factor B)
- Ednra (endothelin receptor type A)
- Chd7 (chromodomain helicase DNA binding protein 7)
- Vegfa (vascular endothelial growth factor A)
- Pax3 (paired box 3)
- Pitx2 (paired-like homeodomain transcription factor 2)

Gene set: Abnormal Sixth Pharyngeal Arch Artery Morphology MP:0006355
